tumorderived
Homo sapiens, Harmonizome dataset GeneRIF Biological Term Annotations

Set type: biological term
Association: gene-biological term associations from literature-supported statements describing functions of genes
Measurement: association by literature curation

Genes (67):
- PTGES (prostaglandin E synthase)
- TNFSF13 (TNF superfamily member 13)
- HSPA8 (heat shock protein family A (Hsp70) member 8)
- FLOT2 (flotillin 2)
- TLR2 (toll like receptor 2)
- SMARCB1 (SWI/SNF related BAF chromatin remodeling complex subunit B1)
- FGFR4 (fibroblast growth factor receptor 4)
- CRP (C-reactive protein)
- CBX7 (chromobox 7)
- EGF (epidermal growth factor)
- EDN1 (endothelin 1)
- ANGPT2 (angiopoietin 2)
- STAT3 (signal transducer and activator of transcription 3)
- NRP1 (neuropilin 1)
- SHH (sonic hedgehog signaling molecule)
- SDHA (succinate dehydrogenase complex flavoprotein subunit A)
- SPP1 (secreted phosphoprotein 1)
- CCL5 (C-C motif chemokine ligand 5)
- EGFR (epidermal growth factor receptor)
- IL6 (interleukin 6)
- TGFB1 (transforming growth factor beta 1)
- SNAI1 (snail family transcriptional repressor 1)
- CDKN2A (cyclin dependent kinase inhibitor 2A)
- TRPV4 (transient receptor potential cation channel subfamily V member 4)
- CGGBP1 (CGG triplet repeat binding protein 1)
- CD69 (CD69 molecule)
- CD44 (CD44 molecule (IN blood group))
- MYCN (MYCN proto-oncogene, bHLH transcription factor)
- MAPK3 (mitogen-activated protein kinase 3)
- PTEN (phosphatase and tensin homolog)
- IGF2 (insulin like growth factor 2)
- VWF (von Willebrand factor)
- IGF1R (insulin like growth factor 1 receptor)
- PGF (placental growth factor)
- CASP3 (caspase 3)
- HMGB1 (high mobility group box 1)
- IDO1 (indoleamine 2,3-dioxygenase 1)
- MAPK1 (mitogen-activated protein kinase 1)
- BCL2 (BCL2 apoptosis regulator)
- CDKN1B (cyclin dependent kinase inhibitor 1B)
- PDGFRB (platelet derived growth factor receptor beta)
- KLRK1 (killer cell lectin like receptor K1)
- PRDX1 (peroxiredoxin 1)
- MUC1 (mucin 1, cell surface associated)
- TIMP1 (TIMP metallopeptidase inhibitor 1)
- FOS (Fos proto-oncogene, AP-1 transcription factor subunit)
- SDHB (succinate dehydrogenase complex iron sulfur subunit B)
- FASLG (Fas ligand)
- CCL2 (C-C motif chemokine ligand 2)
- HSPA5 (heat shock protein family A (Hsp70) member 5)
- F3 (coagulation factor III, tissue factor)
- TNF (tumor necrosis factor)
- H1-0 (H1.0 linker histone)
- TP53 (tumor protein p53)
- TLR4 (toll like receptor 4)
- FH (fumarate hydratase)
- IGF2BP1 (insulin like growth factor 2 mRNA binding protein 1)
- MIF (macrophage migration inhibitory factor)
- IL10 (interleukin 10)
- PTGS2 (prostaglandin-endoperoxide synthase 2)
- VEGFA (vascular endothelial growth factor A)
- HSP90AA1 (heat shock protein 90 alpha family class A member 1)
- MAPKAPK5 (MAPK activated protein kinase 5)
- CHKA (choline kinase alpha)
- NDUFA13 (NADH:ubiquinone oxidoreductase subunit A13)
- FGF7 (fibroblast growth factor 7)
- NF1 (neurofibromin 1)
